Organism: Macaca mulatta
Source: Gene Ontology annotations
Aspect: molecular function
Evidence codes: IBA biological aspect of ancestor; IEA electronic annotation

Genes annotated directly (2):
- KMT2C (lysine methyltransferase 2C): enables, IEA; IBA
- KMT2D (lysine methyltransferase 2D): enables, IEA; IBA

Genes annotated directly: enables, IEA (5):
KMT2A KMT2B SETD1A SETD4 SETD7

GO term: histone H3K4 monomethyltransferase activity
Catalysis of the reaction: L-lysyl4-[histone H3] + S-adenosyl-L-methionine = H+ + N6-methyl-L-lysyl4-[histone H3] + S-adenosyl-L-homocysteine. This reaction is the addition of a single methyl group to the unmethylated lysine residue at position 4 of histone H3, producing histone H3K4me.
Identifier: GO:0140945
Synonyms: histone H3K4 monomethylase activity; histone lysine N-monomethyltransferase activity (H3-K4 specific)
Parent terms: is a histone H3K4 methyltransferase activity
